protein homotrimerization
Homo sapiens, Gene Ontology annotations

The formation of a protein homotrimer, a macromolecular structure consisting of three noncovalently associated identical subunits.

Identifier: GO:0070207
Synonyms: protein homotrimer assembly; protein homotrimer biosynthesis; protein homotrimer biosynthetic process; protein homotrimer formation
Parent terms: is a protein homooligomerization; is a protein trimerization
Aspect: biological process
Evidence codes: IDA direct assay; IEA electronic annotation; IMP mutant phenotype; IPI physical interaction; ISS sequence or structural similarity

Genes annotated directly (16):
- ALOX5AP (arachidonate 5-lipoxygenase activating protein): involved in, IPI with ALOX5AP PMID:17600184
- CDADC1 (cytidine and dCMP deaminase domain containing 1): involved in, IDA PMID:40324085
- CLYBL (citramalyl-CoA lyase): involved in, IDA PMID:29056341
- HLA-G (major histocompatibility complex, class I, G): involved in, IDA PMID:12874224
- ITLN1 (intelectin 1): involved in, IDA PMID:26148048
- MIF (macrophage migration inhibitory factor): involved in, IPI with MIF PMID:17526494
- MLKL (mixed lineage kinase domain like pseudokinase): involved in, IDA PMID:24316671
- P2RX3 (purinergic receptor P2X 3): involved in, IDA PMID:27626375
- P2RX7 (purinergic receptor P2X 7): involved in, IDA PMID:31587896
- PNPT1 (polyribonucleotide nucleotidyltransferase 1): involved in, IDA PMID:19509288; IDA PMID:20691904
- PXDN (peroxidasin): involved in, IDA PMID:25713063; IDA PMID:31295557; IMP PMID:32543734
- SCARA5 (scavenger receptor class A member 5): involved in, ISS; IEA
- SIGMAR1 (sigma receptor chaperone 1): involved in, IPI with SIGMAR1 PMID:27042935
- SLC1A2 (solute carrier family 1 member 2): involved in, IDA PMID:15265858; IDA PMID:15483603
- SLC1A5 (solute carrier family 1 member 5): involved in, IDA PMID:29872227
- STEAP4 (STEAP4 metalloreductase): involved in, IDA PMID:30337524
